Childhood B Lymphoblastic Lymphoma
Homo sapiens, DisGeNET, all sources

UMLS: C1332996
Class: Neoplastic Process

Score below 0.1, mostly text-mined (12):
- BCL2 (BCL2 apoptosis regulator)
- MYC (MYC proto-oncogene, bHLH transcription factor)
- MS4A1 (membrane spanning 4-domains A1)
- CDKN2A (cyclin dependent kinase inhibitor 2A)
- IGH (immunoglobulin heavy locus)
- IL3 (interleukin 3)
- CD99 (CD99 molecule (Xg blood group))
- PAX5 (paired box 5)
- PTPRC (protein tyrosine phosphatase receptor type C)
- RANGAP1 (Ran GTPase activating protein 1)
- IKZF1 (IKAROS family zinc finger 1)
- KRT20 (keratin 20)
